# vasoconstriction

Organism: Gallus gallus
Source: Gene Ontology annotations
Aspect: biological process
Evidence codes: IBA biological aspect of ancestor; IEA electronic annotation

A decrease in the diameter of blood vessels, especially arteries, due to constriction of smooth muscle cells that line the vessels, and usually causing an increase in blood pressure.

Genes annotated directly (2):
- EDNRB (endothelin receptor type B): involved in, IEA; IBA
- EDNRB2 (endothelin receptor B subtype 2): involved in, IEA; IBA

Genes annotated directly: involved in, IEA (7):
- EDN2 (endothelin 2)
- EDN3 (endothelin 3)
- EDNRA (endothelin receptor type A)
- HTR1B (5-hydroxytryptamine receptor 1B)
- HTR1D (5-hydroxytryptamine receptor 1D)
- HTR2B (5-hydroxytryptamine receptor 2B)
- HTR7L (5-hydroxytryptamine receptor 7 like)

Identifier: GO:0042310
Synonyms: negative regulation of blood vessel size
Parent terms: is a blood vessel diameter maintenance
Child terms with annotated genes: vascular associated smooth muscle contraction (3)
